Gene set: MP_INCREASED_MEAN_SYSTEMIC_ARTERIAL_BLOOD_PRESSURE
Species: Mus musculus
Database: MSigDB 2026.2.Mm, Mammalian Phenotype Ontology
Description: increase in the average arterial pressure during a single cardiac cycle
Exact source: MP:0004875

Members (46):
- Wnk1 (WNK lysine deficient protein kinase 1)
- Nos3 (nitric oxide synthase 3, endothelial cell)
- Sike1 (suppressor of IKBKE 1)
- Vgf (VGF nerve growth factor inducible)
- Galc (galactosylceramidase)
- Ednrb (endothelin receptor type B)
- Npr1 (natriuretic peptide receptor 1)
- Prkg1 (protein kinase, cGMP-dependent, type I)
- Ptger1 (prostaglandin E receptor 1 (subtype EP1))
- Agtrap (angiotensin II, type I receptor-associated protein)
- Drd2 (dopamine receptor D2)
- Lepr (leptin receptor)
- Nr3c1 (nuclear receptor subfamily 3, group C, member 1)
- Ddah1 (dimethylarginine dimethylaminohydrolase 1)
- Edn1 (endothelin 1)
- Gpr37l1 (G protein-coupled receptor 37-like 1)
- Gdnf (glial cell line derived neurotrophic factor)
- Ctsa (cathepsin A)
- Ptgs1 (prostaglandin-endoperoxide synthase 1)
- Gper1 (G protein-coupled estrogen receptor 1)
- Kcnj11 (potassium inwardly rectifying channel, subfamily J, member 11)
- Kcnk6 (potassium inwardly-rectifying channel, subfamily K, member 6)
- Nek8 (NIMA (never in mitosis gene a)-related expressed kinase 8)
- Gcm1 (glial cells missing homolog 1)
- Eln (elastin)
- Adora2b (adenosine A2b receptor)
- Cd47 (CD47 antigen (Rh-related antigen, integrin-associated signal transducer))
- Vav2 (vav guanine nucleotide exchange factor 2)
- Agtr2 (angiotensin II receptor, type 2)
- Kcnn4 (potassium intermediate/small conductance calcium-activated channel, subfamily N, member 4)
- Piezo1 (piezo-type mechanosensitive ion channel component 1)
- Arhgap42 (Rho GTPase activating protein 42)
- Or51e1 (olfactory receptor family 51 subfamily E member 1)
- P2ry14 (purinergic receptor P2Y, G-protein coupled, 14)
- Nos2 (nitric oxide synthase 2, inducible)
- Apex1 (apurinic/apyrimidinic endonuclease 1)
- Calca (calcitonin/calcitonin-related polypeptide, alpha)
- Nedd4l (neural precursor cell expressed, developmentally down-regulated gene 4-like)
- Smtn (smoothelin)
- Nfe2l2 (nuclear factor, erythroid derived 2, like 2)
- Slc4a7 (solute carrier family 4, sodium bicarbonate cotransporter, member 7)
- Cd44 (CD44 antigen)
- P2rx4 (purinergic receptor P2X, ligand-gated ion channel 4)
- Vav3 (vav guanine nucleotide exchange factor 3)
- Thbs1 (thrombospondin 1)
- Dll1 (delta like canonical Notch ligand 1)
